mitochondrial DNA metabolic process
Candidozyma auris, Gene Ontology annotations

The chemical reactions and pathways involving mitochondrial DNA.

Identifier: GO:0032042
Synonyms: mitochondrial DNA metabolism; mtDNA metabolic process; mtDNA metabolism
Parent terms: is a DNA metabolic process
Child terms with annotated genes: mitochondrial DNA repair (1)
Aspect: biological process
Evidence codes: IEA electronic annotation

Genes annotated directly (2):
- B9J08_002569: acts upstream of or within, IEA
- B9J08_003488: acts upstream of or within, IEA

Further genes annotated to more specific terms (1):
- B9J08_002675
